Organism: Caenorhabditis elegans
Source: WormEnrichr library GO Biological Process AutoRIF Predicted zscore
Set type: genes predicted for the term from their co-expression with genes already linked to it

Genes (200):
unc-9 H10E21.5 clh-2 lgc-46 unc-36 tom-1 ssr-2 DH11.5 dgk-5 drn-1 olrn-1 dgk-3 nrx-1 abts-3 unc-7 F21D12.3 glb-24 fbxa-152 tyra-3 unc-1 gbb-1 pitp-1 Y54G2A.26 F28E10.1 C26D10.6
ceh-24 mec-1 glb-25 nanp-1 sipa-1 kcnl-3 dmsr-1 mgl-2 unc-80 ckr-2 K05F1.6 rab-3 srsy-2 F19C6.3 kin-1 egl-21 sol-1 nlp-8 plc-1 exp-2 nlp-14 nlp-18 ncs-2 flp-1 shw-1
pdfr-1 M03C11.1 sul-2 gpcp-1 eat-4 cdka-1 npr-18 egl-3 tag-180 nlp-13 pde-3 unc-43 ZK265.7 flp-9 daf-5 cab-1 cpna-4 arcp-1 crf-1 slo-2 trk-1 tpa-1 unc-13 unc-41 flp-18
rimb-1 apt-9 aexr-3 zig-5 daf-37 cha-1 npr-3 jip-1 dop-2 pde-4 kvs-3 F10E7.9 shl-1 nep-21 F32B5.7 lge-1 sta-1 unc-10 sad-1 trp-2 dyn-1 dmsr-6 prhg-1 cpna-5 ZK721.3
rbf-1 H01G02.3 cal-4 C03H5.6 unc-103 syd-1 F20D6.8 gar-2 glr-5 cest-19 fmil-1 lgc-58 aex-3 unc-18 tbc-16 twk-2 hif-1 F54C9.7 W05H12.1 bug-1 npr-7 gar-1 kcnl-1 VM106R.1 frm-8
rgs-6 rpy-1 avr-14 T28D6.5 cah-6 nssp-61 tax-6 mgl-3 unc-77 lgc-39 clip-1 npr-16 mpz-1 seb-3 nssp-70 Y9C2UA.1 ZC581.9 npr-10 ccb-1 unc-25 dop-1 jnk-1 pdf-1 unc-2 T12A7.2
unc-104 glr-3 ida-1 ubc-17 marc-5 unc-79 acy-2 fbxa-24 T13A10.2 snt-4 ubc-21 glc-3 pde-1 aat-5 dgk-1 ckr-1 amt-3 dmsr-8 lgc-56 C29H12.6 nep-11 dop-5 gbb-2 nrsn-1 ncx-4
sbt-1 frpr-9 ilcr-1 cpx-2 mfsd-6 F20A1.4 madd-4 ptl-1 npr-2 gpa-7 qui-1 pll-1 cho-1 nhr-157 nep-26 camt-1 nca-2 K02F2.5 frpr-18 F54G2.1 unc-14 cmk-1 nhr-6 snt-3 pghm-1

Gene set: dense core granule maturation (GO:1990502)
